Organism: Sus scrofa
Source: Gene Ontology annotations
Aspect: cellular component
Evidence codes: IBA biological aspect of ancestor; IEA electronic annotation

Genes annotated directly (7):
- VPS18: part of, IBA; IEA
- VPS11: part of, IBA; IEA
- HOOK2 (hook microtubule tethering protein 2): colocalizes with, IEA
- STX17 (syntaxin 17): colocalizes with, IEA
- VPS16: part of, IBA; IEA
- VPS41: part of, IEA
- AKTIP (AKT interacting protein): colocalizes with, IEA

GO term: HOPS complex
A multimeric protein complex that associates with the vacuolar membrane, late endosomal (multivesicular body) and lysosomal membranes. HOPS is a tethering complex involved in vesicle fusion.
Identifier: GO:0030897
Parent terms: is a membrane protein complex; is a vesicle tethering complex
